Organism: Homo sapiens
Source: ChEA3 tissue library, retina
Content: genes co-expressed with the factor in samples of this tissue

Co-expressed genes (300):
GIMAP2 ST8SIA6 MUSK CD96 SP100 SAMD9L SP110 ADI1 FCMR MECOM CTSC MLKL ADGRL4 RP11-78H18.2 SLC14A1 ARHGAP22 STYK1 GMFG IL15 ROS1 UBTFL1 KCNU1 RP11-339A11.1 OR10H4 IFI44L
TCHHL1 MTATP6P7 SPRED3 TRIM22 CD34 MTCO2P5 ALOX5AP MTND6P16 RP11-638I8.1 RXYLT1 TMEM156 MTND2P32 MTND4LP5 HNRNPA1P24 MTCYBP17 TRBV29-1 RP11-64C12.3 ITGA10 OR11J5P STARD8 YPEL5P1 PEX12P1 AC112229.1 OR13C7 MTND1P28
CYP2B7P MTND2P20 PHEX CXCL9 OR8K1 ADGRE4P RP11-170L3.2 MTCO1P51 OAS2 IGHV3-50 MTND1P2 GU182353.5 GU182355.5 RP11-313I2.13 ELOCP4 TMEM167AP1 XXBAC-BPGBPG34I8.2 SPATA31D2P NR5A2 OR2T5 HSPA12B MTCO3P7 CMAHP KRT76 RAB9AP5
TUBAP1 MTND4P4 WARS2P1 HNRNPA3P13 TPM3P6 RP11-483E23.2 BCL6B GTF2IP2 PECAM1 MTCO3P38 EIF4BP4 MRPS21P2 AC112198.1 UBE2V1P4 OR4P4 ELOC LL22NC03-23C6.15 TRIM60P5Y MTND5P10 CUL4AP1 ZFP36 OR2T27 HEMGN MTND5P16 RP11-107P7.6
FPR3 GOLGA6L22 DEFB132 RP5-908D6.1 ADCY10 CNIH3 MTND4P8 MTCO2P21 NPM1P25 PATE1 AC018717.2 ARHGEF15 ECSCR LCP2 MAB21L4 BMS1P8 MROH2B MTCYBP27 APOL3 RP11-5P18.3 LGALS14 AC026150.6 TARDBPP1 HNRNPA3P8 BLK
SLC13A1 MTND1P15 OFD1P12Y RP11-30P6.1 RP3-393P12.1 OSTF1P1 MTND1P16 MYCT1 OR52U1P AC073135.3 IL23R MTATP6P4 LMO2 RP11-698E18.1 MYLK2 MTND4P1 DNAH8 AC007274.2 AOC1 PRSS3P2 BPIFA1 MCFD2 GSTA12P JAML IGHVII-40-1
KRTAP19-7 ADGRF5 MTND6P17 AC009313.2 RP11-61G24.1 MOBP RP11-692C24.3 XXBAC-BPG13B8.11 IGHV3-16 DGKA IGHVII-51-2 SPTA1 OR4M2 OR5G4P RNASE9 MTCO1P47 RP11-597K23.1 OR52J3 IFI44 MTCO1P43 RP11-35D5.4 AC008565.1 THAP12P9 RP3-407E4.3 TMPRSS7
OR1S2 WDR87 MILR1 RP11-325K19.3 LIPM MARK2P10 AP001342.1 OR11J2P MTND4P5 SIGLEC17P RP11-480G7.3 OR2Y1 MYL6P3 KIR2DL4 FYB1 MTCO3P4 SLC17A4 ELMO2P1 IGHV3-32 TRIM51 RP11-338I24.1 LCE6A RP11-40H19.1 OFD1P5Y VSIG1
FAM197Y8 NBPF22P RP11-216M21.8 RP11-507A3.1 OR52J1P GIMAP4 CLUHP2 RP11-468N14.3 RP11-627K11.5 CFAP58 NIP7P1 DECR1 KB-1582A10.2 AC138472.4 GPX5 IGHV3OR16-12 RP4-810F7.1 RP11-701B6.1 PADI6 RP11-61D1.3 NXPE1 CD93 SSX2 GLRXP1 MTND6P1
IGHV3-6 LEP CUX2P1 IFNW1 OR4C10P OR2G3 EGR3 KIF18BP1 OR2W1 OR9L1P FLT3LG KLF18 HNRNPA3P7 BMS1P17 MS4A14 HNRNPA1P64 RP11-186O14.7 AC010733.5 ZNF366 OR6N2 RP11-505K1.1 OR4D9 ATP5PDP1 SRARP RP11-781E19.1
CEACAMP3 EMCN AP005901.1 FGR CALCRL KRT127P SPAM1 MS4A18 SNRPGP20 NBPF13P SUMO1P1 PGLYRP4 WDR64 RP11-118B18.3 PRAMEF22 OR12D3 MOCS3 SLC28A3 BCLAF1P2 ABCG2 RP4-552O12.1 MTND4P35 SPATA31D4 RP11-1003J3.1 HPSE
RP11-72M10.7 ZSCAN5DP MTND3P22 CTD-2370N5.3 MTND1P29 RP11-813B8.1 MTND4P34 LRTM3 MTND2P6 HSPD1P15 BCORP1 OR2M3 OR8A1 TNIP3 SMR3A RP11-42O15.2 OR10J3 TSPY3 GIMAP8 CTB-88F18.4 KRTAP4-6 OR5B2 OR52B1P OPALIN KATNBL1P1

Transcription factor: FLI1 (Fli-1 proto-oncogene, ETS transcription factor)
